# cone photoreceptor outer segment

Organism: Danio rerio
Source: Gene Ontology annotations
Aspect: cellular component
Evidence codes: IBA biological aspect of ancestor; IGI genetic interaction

The outer segment of a vertebrate cone photoreceptor that contains membrane discs that are contiguous with the ciliary membrane and containing opsin photoreceptor proteins.

Genes annotated directly (2):
- guca1ab.2 (guanylate cyclase activator 1Ab.2): is active in, IBA
- slc24a4b (solute carrier family 24 member 4b): located in, IGI with slc24a4a PMID:28650316

Identifier: GO:0120199
Parent terms: is a photoreceptor outer segment
